Organism: Mus musculus
Source: Alliance of Genome Resources disease annotations
Evidence codes: IEA electronic annotation

Associated genes (1):
- Pgap3 (post-GPI attachment to proteins 3): implicated via orthology, IEA based on PGAP3 (Hsa)

Disease: hyperphosphatasia with impaired intellectual development syndrome 4
A hyperphosphatasia with impaired intellectual development syndrome that has material basis in homozygous or compound heterozygous mutation in the PGAP3 gene on chromosome 17q12.
Identifier: DOID:0070436
Synonyms: glycosylphosphatidylinositol biosynthesis defect 10; glycosylphosphatidylinositol biosynthesis defect 62; GPIBD10; GPIBD62; HPMRS4; HYPERPHOSPHATASIA WITH INTELLECTUAL DISABILITY SYNDROME 4
Parent terms: is a hyperphosphatasia with impaired intellectual development syndrome; is a Glycosylphosphatidylinositol Deficiency
